# phosphate transmembrane transporter activity

Organism: Canis lupus familiaris
Source: Gene Ontology annotations
Aspect: molecular function
Evidence codes: IBA biological aspect of ancestor; IEA electronic annotation

Enables the transfer of phosphate ions from one side of a membrane to the other, up its concentration gradient. The transporter binds the solute and undergoes a series of conformational changes. Transport works equally well in either direction and is driven by a chemiosmotic source of energy. Secondary active transporters include symporters and antiporters.

Genes annotated directly (3):
- A0A8I3NF18: enables, IEA; IBA
- SLC25A3 (solute carrier family 25 member 3): enables, IEA; IBA
- XPR1 (xenotropic and polytropic retrovirus receptor 1): enables, IBA; IEA

Genes annotated directly: enables, IEA (5):
- SLC17A1 (solute carrier family 17 member 1)
- SLC20A1 (solute carrier family 20 member 1)
- ANKH (ANKH inorganic pyrophosphate transport regulator)
- A0A8I3MSY7
- SLC20A2 (solute carrier family 20 member 2)

Further genes annotated to more specific terms (10):
SLC34A2 SLC25A41 SLC37A2 UCP2 SLC25A23 SLC37A4 SLC37A1 SLC34A1 LOC490131 SLC34A3

Identifier: GO:0005315
Synonyms: inorganic phosphate transmembrane transporter activity
Parent terms: is a secondary active transmembrane transporter activity
Child terms with annotated genes: sodium:phosphate symporter activity (4); organophosphate:phosphate antiporter activity (6); phosphate ion uniporter activity (1)
